# Smc5-Smc6 complex

Organism: Arabidopsis thaliana
Source: Gene Ontology annotations
Aspect: cellular component
Evidence codes: IBA biological aspect of ancestor; IDA direct assay; IEA electronic annotation

A conserved complex that contains a heterodimer of SMC proteins (Smc5p and Smc6p, or homologs thereof) and several other proteins, and is involved in DNA repair and maintaining cell cycle arrest following DNA damage. In S. cerevisiae, this is an octameric complex called Mms21-Smc5-Smc6 complex, with at least five of its subunits conserved in fission yeast and humans.

Genes annotated directly (4):
- MIM (P-loop containing nucleoside triphosphate hydrolases superfamily protein): part of, IBA
- SMC5 (structural maintenance of chromosomes 5): part of, IBA
- SMC6A (structural maintenance of chromosomes 6A): part of, IBA
- SNI1 (negative regulator of systemic acquired resistance (SNI1)): part of, IDA PMID:24207055; IEA

Genes annotated directly: part of, IEA; IBA (4):
- AT1G51130 (Nse4, component of Smc5/6 DNA repair complex)
- AT3G20760 (Nse4, component of Smc5/6 DNA repair complex)
- emb1379 (embryo defective 1379)
- HPY2 (RING/U-box superfamily protein)

Identifier: GO:0030915
Parent terms: is a SUMO ligase complex; part of condensed chromosome
